Organism: Rattus norvegicus
Source: Gene Ontology annotations
Aspect: biological process
Evidence codes: IBA biological aspect of ancestor; IC inferred by curator; IDA direct assay; IEA electronic annotation; IMP mutant phenotype; ISO sequence orthology; ISS sequence or structural similarity

Genes annotated directly (12):
- Cacna1c (calcium voltage-gated channel subunit alpha1 C): involved in, ISS
- Camk2d (calcium/calmodulin-dependent protein kinase II delta): involved in, IC PMID:12676813
- Casq2 (calsequestrin 2): acts upstream of or within, ISO | involved in, IMP (occurs in regular ventricular cardiac myocyte) PMID:17569730; IBA; ISO
- Fkbp1a (FKBP prolyl isomerase 1A): involved in, IBA; ISO
- Fkbp1b (FKBP prolyl isomerase 1B): involved in, IBA; ISO
- Gstm7 (glutathione S-transferase, mu 7): involved in, IEA
- Mir133a1 (microRNA 133a-1): involved in, IDA PMID:22163007
- Mir1a-1 (microRNA 1a-1): involved in, IDA PMID:22163007
- Pln (phospholamban): acts upstream of or within, ISO
- Slc8a1 (solute carrier family 8 member A1): involved in, IDA (occurs in regular ventricular cardiac myocyte) PMID:21779914
- Tmem38a (transmembrane protein 38a): acts upstream of or within, ISO
- Tmem38b (transmembrane protein 38B): acts upstream of or within, ISO

Genes annotated directly: involved in, ISO (5):
Clic2, Asph, Gstm2, Gsto1, Trdn

Genes annotated directly: involved in, IEA; ISO (6):
- Calm3 (calmodulin 3)
- Ank2 (ankyrin 2)
- Calm1 (calmodulin 1)
- Ryr2 (ryanodine receptor 2)
- Dmd (dystrophin)
- Calm2 (calmodulin 2)

GO term: regulation of cardiac muscle contraction by regulation of the release of sequestered calcium ion
Any process that modulates the frequency, rate or extent of cardiac muscle contraction via the regulation of the release of sequestered calcium ion by sarcoplasmic reticulum into cytosol. The sarcoplasmic reticulum is the endoplasmic reticulum of striated muscle, specialised for the sequestration of calcium ions that are released upon receipt of a signal relayed by the T tubules from the neuromuscular junction.
Identifier: GO:0010881
Parent terms: is a regulation of release of sequestered calcium ion into cytosol by sarcoplasmic reticulum; is a regulation of cardiac muscle contraction by calcium ion signaling
